CORUM Protein Complexes
Organism: Homo sapiens
Source: Harmonizome
Proteins participating in complexes by manual literature curation

BAZ2A, DNMT1, DNMT3B, HDAC1 (TIP5-DNMT-HDAC1 complex)
APC, IQGAP1, TUBA1B (60S APC containing complex)
GUCY1A2, GUCY1B1 (Guanylyl cyclase, soluble (GUCY1A2, GUCY1B3))
ATF7IP, SETDB1 (SETDB1-containing HMTase complex)
CSNK2A1, CSNK2A2, CSNK2B (Casein kinase II complex; A protein complex that possesses protein serine/threonine kinase activity, and contains two catalytic alpha subunits and two regulatory beta subunits. Protein kinase CK2 complexes are found in nearly every subcellular compartment, and can phosphorylate many protein substrates in addition to casein. (Gene Ontology, GO_0005956))
LIG1, PCNA, POLD2, POLD3 (PCNA-DNA ligase complex)
MRE11, NBN, RAD50 (MRN complex (MRE11-RAD50-NBS1 complex))
CDT1, CUL4A, DDB1, RBX1 (Ubiquitin E3 ligase (CDT1, DDB1, CUL4A, RBX1))
ACTB, CAP1, CFL1 (Cofilin-actin-CAP1 complex)
FOS, JUN, NFATC2 (NFAT-JUN-FOS DNA-protein complex)
BTRC, CUL1, RBX1, SKP1, SMAD3 (Ubiquitin E3 ligase (SMAD3, BTRC, CUL1, SKP1A, RBX1))
PCNA, POLD1, POLD2, POLD3, POLD4 (PCNA-DNA polymerase delta complex)
RHOA, RHPN1, ROPN1 (GTP-Rho-Rhpn1-Ropn1 complex)
EPS15, HGS, STAM2 (Protein-sorting complex (Stam2, Hgs, Eps15))
FOXO3, KAT2B (FOXO3-PCAF complex, oxidative stress stimulated)
TEAD1, YAP1 (TEAD1-YAP DNA-protein complex)
PRKDC, XRCC5, XRCC6 (DNA-PK-Ku antigen complex; A protein complex that is involved in the repair of DNA double-strand breaks and, in mammals, V(D)J recombination events. It consists of the DNA-dependent protein kinase catalytic subunit (DNA-PKcs) and the DNA end-binding heterodimer Ku. (Gene Ontology, GO_0070418))
DAG1, KCNJ10 (Kir4.1-beta-dystroglycan complex, cortical astrocytes)
CDK7, CREBBP, EP300, POLR2A, RBPJ, SUPT6H (HES1 promoter corepressor complex)
CFTR, EZR, NHERF1 (C-CFTR-NHERF(PDZ1 domain)-ezrin complex)
GTF2F1, GTF2F2 (TFIIF complex (transcription factor IIF))
BCL2L1, TP53 (p53-Bcl-xL complex, DNA-damage induced)
PRKDC, XRCC5, XRCC6 (DNA-PK-Ku complex)
ADRB2, CFTR, NHERF1 (CFTR-NHERF-beta(2)AR signaling complex)
AGO2, DICER1, EIF6, MOV10, RPL7A, TARBP2 (TRBP containing complex (DICER, TRBP, AGO2, RPL7A, EIF6, MOV10))
ASB7, CUL5, RNF7, ELOC, ELOB (Ubiquitin E3 ligase (ASB7, TCEB1, TCEB2, CUL5, RNF7))
HPS3, HPS5, HPS6 (BLOC-2 (biogenesis of lysosome-related organelles complex 2))
STX7, VPS11, VPS18 (Class C Vps complex (VPS11, VPS18, STX7))
RFC1, RFC2, RFC3, RFC4, RFC5 (RFC complex (activator A 1 complex))
NDUFS4, NDUFS7, NDUFV2 (Respiratory chain complex I (intermediate II/230kD), mitochondrial)
